# Telangiectasia

Organism: Homo sapiens
Source: Harmonizome dataset DisGeNET Gene-Phenotype Associations
Set type: phenotype
Association: gene-phenotype associations curated from genetic association studies
Measurement: genetic association by data aggregation from genome-wide association and other genetic association studies

Genes (57):
ABCC6, ACVRL1, ANTXR2, ARL6IP6, ATM, CAV1, CCN2, CCR6, CDH23, CIB1, COL3A1, CTC1, CYLD, DDB2, DKC1, ELMO2, ENG, ENPP1, ERCC2, ERCC3, ERCC4, ERCC5, FERMT1, GDF2, GLA,
HLA-DRB1, IKBKG, IL7, IRF5, KIAA0319L, LBR, LIG4, LMNA, NAGA, NHP2, NOP10, PARN, PIK3CA, POLE, PORCN, RASA1, RTEL1, SLC2A10, SMAD4, SOX18, TERT, TINF2, TMC6, TMC8, USB1,
USP8, VHL, WRAP53, WRN, XPA, XPC, XRCC4

Link: https://www.disgenet.org/browser/0/1/0/C1868184
